embryonic organ morphogenesis (GO:0048562)
Rattus norvegicus, miEAA, GO Annotations indirect mature

microRNAs (6):
- rno-miR-338-3p
- rno-miR-124-3p
- rno-miR-30c-5p
- rno-miR-30a-5p
- rno-miR-190a-5p
- rno-miR-383-5p
